microRNA set: Highly expressed in Plasma
Species: Rattus norvegicus
Database: miEAA, Cellular miRNAome Highly expressed mature

microRNAs (5):
rno-miR-191a-5p, rno-miR-92a-3p, rno-miR-451-5p, rno-miR-486, rno-miR-423-5p
